Organism: Rattus norvegicus
Source: Rat Genome Database, Mammalian Phenotype annotations

Genes whose perturbation gives this phenotype (4):
- Bckdk (branched chain ketoacid dehydrogenase kinase): PMID:27472223
- L1cam (L1 cell adhesion molecule): PMID:30738385
- Slc9a6 (solute carrier family 9 member A6): PMID:34928329
- Tmem67 (transmembrane protein 67): PMID:30705305

Phenotype: enlarged lateral ventricles
increased size of the cavity in each of the cerebral hemispheres derived from the cavity of the embryonic neural tube; they are separated from each other by the septum pellucidum, and each communicates with the third ventricle by the foramen of Monro, through which also the choroid plexuses of the lateral ventricles become continuous with that of the third ventricle
Identifier: MP:0008535
Synonyms: increased lateral ventricle size
Parent terms: is a abnormal lateral ventricle morphology; is a enlarged brain ventricles
